Factor: KDM4B (lysine demethylase 4B)
Organism: Homo sapiens
Source: GTRD 20.06 (part 1 of 2)
Method: at least one ChIP-seq meta-cluster of the factor in the promoter, -1000 to +100 bp from the transcription start site

Bound genes (4703):
CLN5, BOLA1, CAAP1, NPEPPSP1, LOC100506235, COTL1, TRIM25, CSTPP1, PEX16, BRD10, MRPS31P5, CCT5, ZNF821, KDM1A, ENSG00000249141, GOSR2, ENSG00000245910, ENSG00000271538, MLLT6, CUL4A, HILPDA-AS1, ENSG00000245322, PBK, CTSC, FAM13A,
ATP6V0A2, ANP32E, BAIAP2-DT, JMJD1C, SLC25A46, CFAP97, GIPC1, AC084018.1, LIG3, PCID2, MSTO1, MED23, PARK7, AC068831.6, ANP32A, SLC66A3, LOC124901405, TMEM198, EGR4, WDR37, ZMYM6, MYL6B, AC084018.2, ENSG00000226200, ENSG00000223508,
STAU1, SMPD2, ENSG00000251396, MAGEA12, RNF146, MOCS1, DCLRE1B, TIMM8B, CCDC57, TRGV7, ENSG00000217801, ENSG00000272081, B2M, PHACTR2, AL160291.1, ZNF17, PDZD9, RNF166, ENSG00000250264, EIF2S1, AC079305.1, ACHE, MAGOH, TTC23L-AS1, ENSG00000267299,
AL035427.1, UBE3A, LDLR, TIMMDC1, ENSG00000257488, WDR18, TMEM232, MYPOP, DMWD, TTC14, LAMTOR3, MIMS1, FSIP1, SNORD118, SOCS2, HPCAL1, NEK1, BTG2, BORCS8, ZBTB34, ACAD11, TARS3, FBXO45, ZNF7, FAR2,
MIR132, SRRM1, SLC41A1, COPG2, CDIPTOSP, S100A11, ERLEC1, KLC4, FANCD2, ARHGEF1, LOC102546299, MBOAT7, ABITRAM, XPO7, USP24, MSH3, SPRED1, LRRC37A3, RABGEF1, MAP3K20, GARIN5A, USP32, CEP290, WDR24, VAV1,
LOC124902280, MRPS34, MACROH2A1, ENSG00000279446, TMEM80, ATP5ME, KANSL3, DDX47, MST1, HDGF, BCAN-AS2, QKI, AC034102.3, PLEKHA4, NRROS, ENSG00000229666, SLC18B1, SDCCAG8, PRXL2B, SPAG8, PACRG, SMPD4BP, GSTP1, NOXA1, TUT4,
ENSG00000280194, MIR4466, GABPA, CRLF1, GET1, AC017083.1, BX284668.6, RGL2, ATP7A, PPAN, AL138762.1, PIK3CA, FOXN2, SNX30-DT, ENPP3, MAFG, AC026202.2, CDCA5, ENSG00000261832, H4C11, ARFGAP1, NAB1, FNDC11, RFX2, CHFR,
AC135050.5, PCBP2, LOC101929408, POLDIP2, ARPP19, ENSG00000214369, RPP21, RN7SL521P, VPS72, NOSIP, HID1, BAX, ZBED6, TBL1XR1, AC106874.1, BAZ2B, GSTZ1, TBC1D15, TMEM109-DT, ELMOD2, CDRT15P3, NAA50, ITGA5, VARS1, CARS2,
H3C12, YME1L1, RPLP2, RPL41, NSFL1C, ZFX, ZBTB43, IRF1, SPATA24, UBE2N, AP1B1, LINC00467, PSD4, FBXW11, ATAD3B, POU3F2, LOC100287808, BICRAL, EXTL3, PARP4, PPP4R2, ACYP2, SS18L1, MIR2113HG, ENSG00000213888,
LTN1, TPRN, MPV17, NDUFB7, EPHB4, ENSG00000141858, DOK1, PPP1R11, ENSG00000258404, IRAK1, FAM78B, ENSG00000261485, RAB22A, STK11IP, FYCO1, MCM7, ENSG00000232504, CCT8, TIMM29, JSRP1, ENSG00000215067, MLH3, BET1L, MTG2, TRAPPC11,
MAPKAP1, HSPA14, LOC100505942, ZSCAN5A-AS1, ENSG00000275559, TRNAU1AP, ENSG00000226747, CMIP, UBL5, XRCC5, KPTN, RNVU1-23, DEFA6, USP19, SEC14L1, SCAT1, CILK1, BCORL1, NIPSNAP2, ZNF441, HEXA, PRSS30P, KIAA0825, MGST2, NMNAT1,
ADSL, ADISSP, RTBDN-AS1, TRAPPC14, SMPD4, FKBP4, UBXN6, RHBDF1, ELOA, AGPAT3, DNM3, RABGAP1, ENSG00000274322, HAGHL, RPL8, ANKRD36, UPF2, ARMC10, CARHSP1-DT, NKAPD1, CDC73, RAX2, CAST, PSEN1, ENO3,
WASL, PPAN-P2RY11, DVL1, ENSG00000159216, AC012150.1, DPF1, PTDSS2, TPRKB, RCHY1, ALKBH4, FAM120AOS, NR1H2, PPP2R5A, PNMT, PPP2R2A, SPRY2, SRP14-DT, ANP32B, MKLN1, RRAGC, EWSR1, HECTD3, L3HYPDH, AC008763.1, ASCC2,
CD58, OAZ1, GSK3B-DT, LOH12CR2, TRUB2, CMTR2, NUP155, NEURL2, DET1, ENSG00000280266, LOC105371240, ETV3, LOC105372295, PLSCR2, GNL1, GTF2A2, SHARPIN, ENKD1, UBA6, ASXL1, KHSRP, PSCA, FAM168B, GNPTAB, THOC1,
ETV5, ELP5, HSPBP1, SREBF1, ATF7-NPFF, SLC38A7, ENSG00000265313, HDHD5-AS1, ENSG00000233529, ENSG00000105793, RNVU1-2, F2RL3, PAIP2, DNA2, PIGM, HDAC7, QRICH1, SMYD2, SEC13, ZNF800, OTUD7A, TTC21B, NCKIPSD, ZNF419, ENSG00000273217,
ZNF629, CAMKMT, FLJ38576, DNAAF5, UHRF1, IGHMBP2, MIR1302-3, CEP76, MIR548XHG, SNX9, ACAD9, TRAPPC10, CNEP1R1, ZNF778, TRAF4, ZNF570, TCF4, SNAP47, RNU11, NUP214, IFT70A, SCG5, STK25, GTF2A1, ZNF511,
LOC124904917, GABPB1, UMAD1, MARCHF7, CHMP3, RNF19A, FBXO5, SLC10A7, HNRNPL, PFN1, TCAF1, SNORD95, CACYBP, VPS28, ENSG00000224157, FBXL8, LEF1, RNF103, ENSG00000197536, ENSG00000255198, WDR70, KHK, CNOT8, ENSG00000247199, SGSM2,
ZMIZ1, IGLVV-66, MPZL3, CDK2, AC008686.1, LOC101927687, RAB11A, FIBP, ENSG00000254635, GRIK1-AS3, TEX9, TK2, SPATA2L, ENSG00000276302, CHPF, ASAP3, XTBD1, SOX18, ASNS, ADAMTSL4, CASKIN2, COG3, ANKRD11, EFHC1, KCTD16,
PSME3, PRPF3, ENSG00000272172, SMARCD3, ENSG00000267750, FKBP2, ZBED11, C5orf63, KCNK5, NUB1, HNRNPR, RNU2-17P, FLNC, TRIM41, HAUS6, AC067750.1, H2BC26, STRN4, ENSG00000270024, COX10-DT, VPS25, GGT7, ENSG00000266933, EFCAB14, STMP1,
AQR, C21orf58, ZMYM3, LINC01391, ATPSCKMT, STX10, UGCG, GPS1, PKD2L2, THAP6, GFM1, LMNA, MOB4, SNORA78, MTF1, RLIM, COQ3, NDOR1, MBD3L1, ATP5PD, LOC105376944, NRDC, ENSG00000272869, LINC02028, AC004908.2,
CIAO2B, FOXP4-AS1, ADSS2, PTCH1, ATXN7L3B, TMEM245, NEMP2, PDSS1, RBM25, ISY1-RAB43, TPT1, FUCA2, PER3, REDIC1, CDK17, ENSG00000273249, ENSG00000215790, ENSG00000254067, NKIRAS1, MON1B, PEX14, BIRC5, DLGAP4, AKNAD1, DDX21,
UBA2, UBE3B, TANK, ENSG00000260219, GFM2, USE1, SLC25A44, CISD3, CCDC146, SEC61G, VIM, BRD7, PSMA7, PATZ1, NCOA4, LSG1, DBI, ZNF16, ADPRS, ISY1, RNU2-63P, KRABD3, ENSG00000260735, ZNF490, KLC1,
ENSG00000279407, ERLIN2, GPRC5B, TOP3B, ENSG00000272692, AKT2, TTBK2, MCEE, PSMC5, ZNF787, ENOX2, MUL1, PRDX2, MGAT4B, BRD9, RAPGEF1, PRDM4, ZMYM2, AL020996.1, RDH10-AS1, RAB12, TRAK1, ENSG00000283143, SF3B4, C22orf46P,
UMPS, CTR9, LYPLA2, USP35, PDIA6, IQGAP2, ENSG00000272525, TARS2, BCL6, NUTM1, RFXANK, H2BC6, SETD2, TMEM94, SLC22A15, MIR6853, PPP4R1, ARID3B, AL360012.1, PGS1, G6PD, PPFIA3, TNFRSF1B, NOC4L, CPSF2,
NCBP2AS2, ZNF521, STX3, CYTH1, PLEKHG4, ACSF3, CCP110, SECISBP2L, P2RX6, BRWD3, HOXB9, RAI14, POLD4, FBXL19, C17orf113, BIN3, PCSK6-AS1, PNKP, AL133551.1, CCDC174, PBX1-AS1, RPN2, ASAH2B, ENSG00000280671, GORAB,
CDC37, MIR5588, CPEB4, CSTF3-DT, TMEM127, M6PR, AC091271.1, KCNE3, IQGAP3, TJAP1, RBM15, ZNF736, ENSG00000245526, TNFRSF12A, RPS6, ING2, H4C8, TTC19, FBXL13, DMAP1, TSPOAP1, TSR3, KEL, ITSN2, ASAP2,
HDHD2, ENSG00000272086, NDUFV2, BOD1L1, WDR11, METTL23, MLLT1, HMOX2, GNE, UBE4A, ATXN2-AS, ENSG00000226314, PLEKHG2, STEAP3, ENSG00000124224, FHL3, POLR2M, STK32C, ASPSCR1, EHD1, RNVU1-7, ITFG2-AS1, STK17B, SMIM7, GPHRA,
INSIG2, VSIG10, TPH2, RETREG2, EHD2, TXNL1, HIKESHI, ZNF550, TTC4, DRC4, ZNF35, EMC4, DCTN3, Z98884.1, PTRH2, RPAP3, ABCB6, ENSG00000271380, HSD11B1L, MIR3181, INPP5F, STAR, MRPS15, METTL14-DT, ZNF850-DT,
CTSB, TVP23B, LOC124903031, PRKCI, SLC24A1, WASHC2C, MAP2K1, YAE1-DT, VPS37C, MBLAC2, WDR36, SH2B2, ANAPC4, ZNF8, ZNF221, YPEL4, SLC60A2-DT, BPTF, RPL12, RNU5A-1, ALKBH3, ARL16, MIRLET7I, MCMBP, DNMT1,
ENSG00000186448, KLF4, CCDC71L, CLOCK, PAFAH2, AP2A2, RNVU1-19, TJP1, NAA25, GOLPH3, LARS2, CELF1, KLHL22, TRIM16, TMEM30A-DT, ENSG00000254929, LSM5, NYAP1, ARHGEF25, AKIRIN2, DRG2, TSLIG1, NMU, PANK2, SDC4,
FNBP4, LYRM4, CYP4V2, ENSG00000258924, RPL6, SMG7-AS1, TAF1A, ZNF213-AS1, IL5, PLEKHO1, PRMT1, AC093249.2, RNF213, UBA3, FAM241A, LOC100288637, ENSG00000282870, MRPL15, DGLUCY, FAM156A, UBE2V1P4, CZIB-DT, AHI1-DT, MFF, ODAD3,
SERP1, HMX3, PRRC2B, SLC37A4, ENSG00000244627, AC127002.2, R3HCC1, CNOT10, AC012313.9, TSNAX, ACSS2, RNVU1-21, PMEPA1, JUNB, LOC127814295, GDF15, ZNF518A, SLC35E3, SUPT5H, STX16-NPEPL1, CETN3, PAK4, ZNF3, HMG20A, ECD,
ZKSCAN3, C19orf44, GLUL, NKILA, MMRN2, BTG2-DT, EEF1A1P23, NFIC, MAPK1, ZCCHC9, ZMYND8, AC103591.3, FIZ1, NAPA, CD81, ZFP30, DYNC1I1, TRAF6, RNVU1-4, SNX19, BTBD1, CTCFL, FRS3, ZNF70, RESF1,
ENSG00000270604, AKIP1, TBP, CSNK2B, SF3A3, PMPCA, PATL2, ACRBP, SNAI2, TEX10, DHDDS, BRAF, BAZ2A, CERS2, ZNF691, RNVU1-14, PELP1-DT, PLK3, SFTA2, PIGC, RPL7, ENSG00000257489, NDRG1, NDUFAF5, FUBP3,
CEP295, PROSER2-AS1, FTX, TSPOAP1-AS1, SELENOOLP, FTSJ3, WDR5, LOC124902453, H2AZ1, PSMF1, CRBN, CLEC16A, LMAN2L, KLHDC4, AHI1, MELTF, AP2A1, MNT, SRPRB, C2orf76, RPL32P3, CCM2, ZNF180, TSSC4, ST3GAL2,
TMEM50A, MED13L, PKN2, C8orf88, NUP88, MARCHF8, LINC00853, ENSG00000231881, SRSF4, VMP1, MDM4, FAM149B1, PITX1, SP3, ENSG00000272894, OGDHL, ENSG00000277444, PYM1, KLHL12, NEU3, TMSB10, GPALPP1, TSC22D1, IFRD2, ZNF410,
EXOC2, BMP1, AL034428.1, RPS19, TCHP, CDH13-AS2, CD33, ENSG00000272104, MAPK8IP1, PCED1B, SLC35E1, COPS4, TMX3, AARS2, HOXB-AS1, GOSR1, TMC6, ENSG00000237004, IFNAR1, CLDN6, PUM1, ZNF334, LPCAT3, SCAND1, NFE2L2,
SMU1, TAMM41, HDHD5, CRTC1, MFAP3, UFL1, HPS1, KLRG1, AC233992.1, ENSG00000180385, LRRCC1, TMEM198B, CCDC86, ENSG00000271099, ARL2BP, PPP1R26, ZNF252P-AS1, NOL9, CLIC4, VPS33B-DT, F8, ZNF271P, HOXB5, SRRM3, ENSG00000253720,
DAXX, ENSG00000254427, ALG1, ENSG00000278144, HUS1, ATP2C1, TGIF2, JARID2, ORAI2, NTAQ1, GGPS1, PFKP, ZC3H6, OTUD7B, HIF1AN, IPO4, ZNF165, SMAD5, FBXO25, ATF1, FKRP, BAP1, INSIG1-DT, EXOSC3, ZBTB4,
TM2D1, ZNF397, ZBTB12, ZEB2-AS1, TFR2, ARPC5L, ENSG00000261886, TOR1AIP2, ST7L, TAF13, MAGOH-DT, TXN2, FLT3LG, WDR3, NEU1, ZNF585A, RBM19, ITGB3, ZSCAN16-AS1, CLGN, SNAI3, LINC02236, SUGT1P4-STRA6LP, GPS2, KMT2A,
TKFC, DRC10, UBE2J2, CCAR2, SLC29A1, ANKRD16, NEIL3, ABCA3, EXOSC8, KRT8, ALKBH5, PRDX4, SCO1, PRMT7, MBD6, GALNT2, UTP3, TMEM222, PDE7A, GEMIN6, RO60, RPAIN, PUM2, PITPNA-AS1, TRAM2,
UPF3A, AL023806.1, AL358933.1, MINCR, SPIRE2, GRB10, AL031432.3, SOCS5, TMEM33, DCXR, LTBP3, MRPL20, CCDC137, BNIP2, ENSG00000235910, ENSG00000174840, FUNDC2, IGF2R, MRPS31, AL136131.3, H2AC21, TRMT1L, MTSS2, GLCE, RAB2A,
NCK1, UNC45A, HNRNPDL, MMACHC, CYRIB, MINDY3, AC078846.1, C16orf86, KLK2, MYO16, RANBP10, DDX19B, NME1, LINC00933, BEND3, ITFG2, SAR1A, CPLX2, AOPEP, ABLIM3, VPS50, NDUFAF8, ENSG00000272459, PMEL, SLC35B2,
NEIL2, SIRT3, HBS1L, YIPF3, SHOC2, NR2C1, CNBD2, TBX1, VPS36, CTHRC1, SNUPN, ANKEF1, ARHGAP11B-DT, PACC1, SP1, CHMP2A, AL049780.2, TICAM1, AGO3, ZNF26, CORO7, WDR48, PSMG2, ENSG00000255508, ENSG00000227910,
ALDH1A2, LINC02572, GEMIN7, MSANTD3, ENSG00000224441, HCG18, DPM2, MIF4GD-DT, CPSF1, PUSL1, GADD45B, HIF1A-AS3, NFKBIL1, POLL, ZC3H11A, ASF1A, PCNX3, FBXL14, MEIS1, SRSF2, RNVU1-2A, KATNA1, MRRF, NUCB1, SLC7A6OS,
DGAT1, RASL10B, ARMC7, MRPS17, TMEM223, RDH10, TGIF1, WASF1, ZFP62, CRYZL1, WSCD2, ENSG00000230216, CYREN, RUNDC3A, HSPB1, ARHGAP21, GTF2H2C, CLDND1, CAP1, POLR3G, LDHA, PIPOX, C17orf100, MCU, CHMP6,
PPHLN1, SPTY2D1, AC004771.3, ETNK1-DT, MANF, DHX40, CSGALNACT2, POLR2K, AC027307.1, MIR7-3, PET117, ZSWIM7, ENSG00000253549, GALNT7, EXTL2, CSTF1, LZIC, ZNF649, RPS21, SNRPB, SLC25A5-AS1, CAPZA1, GNAI2, RHOG, CINP,
MTMR14, PDXP, ENSG00000238290, ENSG00000204060, MRPS35, PRELID1, ENSG00000278952, EPC2, NCOR2, ENSG00000262304, MFN2, CCDC77, SNRPD3, CIC, RPL10P15, ECPAS, BCL3, EMG1, ENSG00000259080, JRK, OTUB1, SNN, ATG2A, CHCHD6, GADD45A,
CFAP74, IL4I1, TVP23C-CDRT4, RAVER2, GRAMD1A, ADAT2, ZNF232, TMEM154, ACIN1, ZNF202, IFT74-AS1, ZNF211, ENSG00000224311, NORAD, SLC25A12, RPS14, ACTR6, ACSL3, TAX1BP1, ALG10, MARK4, WAC, ENSG00000267986, ZNF621, ERRFI1,
ATG3, VTRNA1-2, AC005779.2, TBC1D31, TRIP12, SFSWAP, AGBL4-AS1, CDC42SE1, AP4M1, INVS, BCL7C, CRPPA-AS1, R3HCC1L, LZTFL1, TBPL1, TNRC6A, METTL18, GPATCH8, ZFP37, ZER1, FBXW9, SERPINI1, SNAPC5, NUDT6, CXXC5,
ENSG00000261067, TMEM45A, C14orf93, DENND1B, RPL38, GTF2IP12, ZNF77, AC010761.6, HIC2, ZNF385A, ENSG00000228624, CASP9, SOD2, AC010327.5, CLYBL, MIR212, PDE8A, TNKS2-DT, LHFPL4, ENSG00000247699, E2F4, AGPAT1, LUC7L, ZNF627, RHBDD2,
CHMP4C, ENSG00000255921, FRRS1, DNAJC24, RPAP1, ADAT1, PKP3, SAMD4A, FDXACB1, PTK6, CREBBP, LONRF1, MZT2A, CEP57, CYTH3, RBCK1, LOC124900305, ENSG00000263884, NEMF, ERCC6L2, PDCD6, AC134043.2, VPS18, RPL27A, GABARAPL1,
EP400, NEMP2-DT, ENSG00000273345, ZNF551, MIR4519, LARS1, DMTF1-AS1, ENSG00000269026, ARRDC2, ERCC5, RMP24, BMS1P4, DNAAF9, PCSK6, DCXR-DT, KLF2P2, MAST4, DPP8, SLMAP, RHEBL1, MGAT1, MIR5188, SIAH1, SWT1, FCF1,
AL137802.2, INTS3, ENSG00000249240, SPTB, ZNF691-DT, TEX2, COLEC12, SLC20A2, TOMM22, PPIL6, PHB1, ATP5F1A, CAPS2, KIF3C, ZNF778-DT, MEMO1P4, MPHOSPH10, PAPSS1, MIR4638, VCF2, MAT2A, CFAP68, ZSCAN30, PTPN23, RNF103-CHMP3,
NBEAL2, HSD17B14, NPW, ENDOV, ZWILCH, EIF4A1, AC006504.7, PRORSD1P, MISO1, PHF7, MARS1, ENSG00000186301, NR4A3, PHF13, GATAD1, LOC105369728, AC142472.1, NIT1, MYOM3, ENSG00000253320, ZCCHC24, THAP12, INPP5K, ZBTB42, BTNL9,
ARID1A, C1orf105, ENSG00000267990, ZNF579, EXOC4, FBXL9P, SART1, MRPS2, ENSG00000224505, FAF2, EIF2A, ATG14, COLEC11, MRPL39, RUSF1, BSDC1, TMEM126B, TUBA3FP, ATP6AP1-DT, ZFAND3, NSMCE1-DT, ADK, NFYB, TPK1, CHTOP,
ARL4A, ZNF407-AS1, ZNF554, RPE, ZNF138, AL031665.2, SAE1, TSSK6, TTC17, ZSWIM8, RPLP1, FTO, ENSG00000257155, CDCA3, HPS3, ANKRD24, AHCYL1, SDHA, MAGEB1, PRADC1, ZFYVE1, CD81-AS1, PSMD11, POLR3A, MICOS10,
IFT74, LYRM2, AKAP19, ENSG00000258256, ZSCAN20, SLX9, ENSG00000273734, NIPSNAP1, TMA16, MAN2C1, CHCT1, PRC1, SLC27A4, ACTR3, PSAP, ENSG00000272259, ZFAND2A, STARD6, ARFGAP3, FAT1, CHPF2, TOB2, PGGHG, ZNF408, GNB2,
MECP2, EPC1, NT5DC2, SCAF4, TMEM186, MXI1, ELP2, ATR, NSUN6, PCLAF, CDK10, ENSG00000247317, ENSG00000196741, ABHD11, DNAJA1, TMCO6, PSMD6, ENSG00000265342, AC016027.1, ENOSF1, ZNF786, FAH, EIF4EBP1, TM2D3, LINC02288,
RNVU1-6, TMED7, POLI, H2AC12, MRPS18A, ARID1B, YIF1B, COQ4, ENOPH1, EIF1B, HMGN4, BAK1, RNU1-108P, OAT, ZNF284, ING2-DT, UGP2, ZNF530, SCN1B, TENT2, DNM1L, SMG7, SNORD3D, ENSG00000186152, SUV39H2,
ZNF235, ENSG00000273537, ATP11A, TLE2, EFHB, SALL2, DDX51, RNU4-2, SERPINB6, SUGT1, PIGO, RNU4-1, ENSG00000272752, TRAIP, BBS10, RERE, RNPEP, RNU6-2, DMTF1, BNIP3L, HCG27, ZNF225-AS1, TUT1, EDARADD, MASTL,
NEDD8, ZCCHC2, RNU5D-1, ARFGEF2, ENSG00000265028, ENSG00000246250, KCNK12, RCE1, CNTNAP2, PEAR1, KREMEN2, ZAR1L, PRKAA1, NDUFC2, CALM1, PBX3, JAGN1, CHRNB2, RFX5-AS1, IGBP1, PRKRIP1, AC016738.1, NAE1, TTC41P, NSA2,
EIF3K, SNAI1, SUGCT, HSD17B11, GRHL1, NPLOC4, TRIP10, HEXIM1, ARID2, NRF1, ENSG00000283590, MIR3189, C19orf53, GNAS, MED16, LINC02372, RPL15, MIR5091, THUMPD1, HARS1, FOXP1, NEAT1, SERTAD3, H2BC21, BPHL,
CIZ1, PSMB3, ENSG00000271853, SMARCA4, FAM3C, BNIP1, SMG1P1, CHMP1A, CAPZB, PPT1, HEXD, RFX1, LINC02722, ATP6AP1, ERI2, SFPQ, MTMR2, DR1, ZBTB40, SLC60A2, USP20, GOLGA8A, MRPS27, MAP4K1-AS1, GID8,
PRPF40B, JMJD4, TAF2, NELFCD, ENSG00000260729, ZNF875, HIGD2B, YKT6, AP1G2, RFNG, TMEM129, VIPAS39, KIAA0513, ELAVL1, LOC100130357, FMC1, AC079313.2, TBX3, SMIM14, MCOLN1, ORC3, VCPKMT, SSR2, HMGA1, STK11,
AC048341.2, SUPT4H1, MDH2, ENSG00000270136, MCM9, RPS3A, WEE2-AS1, METTL6, OSGEPL1, ENSG00000235214, CSNK1G3, ZNF623, DEAF1, RAE1, SETDB1, ANO7, PSMG3-AS1, MIR3928, KLLN, AC127024.2, ZNF620, SELENOH, LRAT, RNVU1-34, HFM1,
ENSG00000283108, NDUFC2-KCTD14, BCL2L2-PABPN1, MARCHF6, YIPF2, SNORD13, LPGAT1, METTL2B, ENSG00000283549, REXO1, BBS1, LINC00910, RMP64, GSTCD, ZDHHC6, GTF2A1-AS1, AP1G1, RNU4ATAC, HSPG2, CNBP, SLC35C1, ARRDC1, ZBTB17, GTF3C5, ENSG00000264538,
PDZD8, NCBP2, MAP7D1, MAIP1, PSTK, CSPG5, ENSG00000267001, FOXRED1, MTRF1, ZNF862, EED, PPIG, P2RX4, RN7SL160P, OGFOD3, DENND4C, EBNA1BP2, CTNS, FERRY3, GCC2, DLL4, ENSG00000246982, TACC3, ISG20L2, ZNF700,
UBR2, EIF3F, EIF3G, ENSG00000228274, HPF1, FLNC-AS1, MTG1, LLPH, PCSK5, C8orf33, AC243585.2, MRTO4, COX10, ERCC3, ZNF276, UBA6-DT, SPOCD1, WIZ, CDC16, ASB6, ENSG00000263627, SLF1, NOL8, TCEA2, AC133919.2,
SH2B1, SCARNA2, ITGA9-AS1, Metazoa_SRP, ARF5, ENSG00000251298, FYTTD1, MTMR9, ARFRP1, TRIM7, AC118553.1, CDC50A, SPATA33, GATA2, RBBP4, UBR4, AGPAT2, COA4, RNF34, ADGRB3, PTTG1IP, ZMIZ1-AS1, KDM4B, STAG1, TCEANC2,
POLR2H, INTU, PLEKHG5, VAMP7, SMARCAL1, DGUOK-AS1, SAAL1, H1-4, TRCR1, COA5, BMI1, AC110769.2, MRPS21, NSMCE1, UBTF, CBX8, FRMD4A, TNFRSF10A-DT, ZNF841, POLE, MAT2B, TTC33, MIB1, MAF1, NEDD8-MDP1,
ENSG00000225506, USP34-DT, ENSG00000250299, EXOSC4, UROD, AC233992.3, GUSBP2, ENSG00000223745, KLHDC2, QTMAN, CTSA, FIRRM, UBQLN1-AS1, TMEM250, FMC1-LUC7L2, TONSL, MMUT, NEPRO-AS1, PURB, AC022146.2, RPL29, AVL9, RASSF3, MKNK1, ZSCAN21,
CLASRP, MRTFA, CLIC1, PAFAH1B3, GCC1, ZC3H12A, CCDC127, ATG10, CYSRT1, MIR7-3HG, ZNF225, ENSG00000271335, LINC00667, TMEM268, ASH1L, TARS1, H2AC17, TRIR, ODC1, UBE3C, SURF2, TTF1, MCAT, VPS37A, ZBTB1,
PEX3, SLC36A4, MRPL58, SF3A1, ENSG00000271855, ENSG00000283208, MTIF2, ZCCHC4, POLM, ING1, COPS8-DT, TMEM216, HPS4, RNF213-AS1, COMMD8, ANKS3, SARM1, ASIC4, SNX16, TUBGCP5, LATS1, LSR, C14orf119, DHRS13, AL136301.1,
SMIM26, LINC00662, ZBTB25, DCDC1, PLAGL1, INTS4, TRMT13, SUGT1-DT, HOOK3, MTMR4, ADGRE3, RNF20, EXOC3, STX18-AS1, ODAD4, PSMD14, SLF2, YBX1, ERMARD, GGA2, EHMT2, ASB16-AS1, RNVU1-22, UCK1, PGM2L1,
ENSG00000257433, PARS2, ENSG00000256861, PFDN5, VIRMA-DT, ENSG00000280440, INSIG1, UQCC6, ZNF169, AC135178.4, H2AC25, MSANTD2, FBXO4, AC007686.3, VTN, TMEM41A, ENSG00000260537, NATD1, KIF21A, GLUD1P2, EIF5B, DNAH8, MIR4726, FCHO1, ENSG00000249307,
BANP, MTFR1L, TECPR2, TMEM128, NUP58, ACER3, ENSG00000236519, ENSG00000228791, TNKS2, MPLKIP, UBAP2L, AC010319.3, PYURF, SNRNP200, ENSG00000260404, POLR2G, CNDP2, H3-3A, CCDC28A, HGFAC, PLEKHB1, FBXL6, THOC5, E2F3, RNU1-1,
ZNF668, ENSG00000064489, KPNB1, CCDC14, RIOK1, ZNF850, MBOAT2, ENSG00000254363, AC139149.1, ATP6V1H, RBAK, CAMTA2, ECI2, DLGAP1-AS6, CDC25C, ATXN2, CCDC8, AC009126.1, RPF1, FMNL1, KMT2C, EEF1A1, FBF1, AC009961.1, ACACA,
ZNF768, ZNF501, ZNF572, SKIDA1, ENSG00000281938, TMEM259, RNF168, TERF2, TXNDC9, NIF3L1, RPL26L1-AS1, MYL6B-AS1, CDC25A, PPP4C, GPR155, STOML2, C5orf24, SLC17A5, ENSG00000268107, IFT20, METAP2, MINDY4, ACLY, AL138831.2, RHBDD1,
TET1, MIR9-1HG, TBC1D22A, DLST, ACTR3B, ENSG00000226853, RANBP1, CSNK1G2, B3GAT3, EFCAB11, TPRG1L, KDM6A, GABBR1, PIGT, FKBP9, PLEKHF2, WDR82, MEX3A, AL513320.1, TRMT2A, ENTR1, COG1, CASP2, MACO1, UBXN2B,
ENSG00000264920, TRIM6, H3C1, BUD13, AKAP10, ARIH2, ESYT1, LCMT2, PXMP2, FGF5, AMD1, MKNK2, GLA, RN7SKP168, KRAS, MRPL2, ZNF502, DTD1, DNMT3B, ELP4, ENSG00000272677, PNP, GLI4, RNU6-1276P, COMMD9,
ANKRD13C-DT, GATB, ZNF205, MIA3, ENSG00000260565, CHAF1B, ZBTB41, TMLHE, MLF2, SUSD4, AP002478.2, ACVR1, HIVEP1, UNC5B, ATP5PF, NAA30, LOC124901355, NFXL1, OGFOD2, ZNF431, RAB5IF, NOP35P1, UTP20, CCNA2, PIGU,
FBXO7, TM9SF1, PLEKHH1, MIR6068, UBE2W, EFL1, GART, ASNSD1, IER2, MTDH, CTU1, COPZ1, TESMIN, EMD, SLC4A2, AL158211.3, RRN3, GFOD3P, TUBB2A, MRPL36, B3GALT6, NDUFS3, AC131235.3, ATF6-DT, SNAPC4,
PRTFDC1, GAS2L1, TLE5, NAA60, SLC12A4, CBX2, SNHG32, XKR7, MIR3613, DDX56, CCDC71, TBXAS1, ZSCAN9, LBR, RPIA, RNASET2, CEACAM7, FAABTP, RBX1, CCDC28B, CSTF2T, PDCD10, ATG4D, RNF6, CELF6,
ZNF341-AS1, GPHRB, ENSG00000268790, RNU7-1, C8orf44, ZSCAN26, NFE2, FGFR4, MIR145, CDC40, DOCK2, DCUN1D3, AP000769.2, USP22, FASTKD1, SPIDR, CCDC15, EDC4, TSFM, ELAC2, ENSG00000279602, HDAC5, ENSG00000279584, ENSG00000249572, B4GALT3,
ENSG00000268784, MIR6790, DPM3, CHD1, SENP7, CPNE8, PEAK1, AC012358.3, ZNF718, UBE2L3, ZNF318, MINPP1, ESF1, JMJD8, MED6, OST4, ZNF23, EPN1, UTS2B, CASTOR2, ENSG00000257221, PLCH1, RNF138, SRRD, INTS1,
SLC27A5, GOT2, RNVU1-27, MOB3C, DGKA, OSBPL11, C19orf47, SPEN-AS1, AC103808.3, E2F6, TMTC3, HMGXB4, CEBPB, MRPL24, SLC39A13, Z93241.1, PANX1, ENSG00000214439, GCN1, RMND5B, RPUSD4, CHMP4B, EBAG9, PPM1G, TESPA1,
AP4S1, WNT2B, MAK16, HNRNPD, ATP6V1F, STMN1, PTPN18, GTF3C3, OXCT1, ACBD5, ENSG00000244239, ZSCAN5A, WDR47, BRPF3, TFEB, ENSG00000276784, EVI5, GCFC2, AP003419.3, TBC1D8, SGTA, TMSB4X, CDKN2AIP, MYCBP, DCTN5,
FBXO6, ENSG00000256377, STAG3L5P, MIR4512, RARS1, AC092119.3, PGAP3, RHOF, LOC124903629, REPIN1, ST3GAL4, SDAD1, NUFIP1, GALK2, MED13, ZNF195, TMEM203, E2F7, CFAP298-TCP10L, KDM5B, LONP2, MEIS2, TSR2, LIN7B, ENSG00000269054,
SRP14, PANK4, MARCHF9, TNIP2, CKB, CCZ1B, RING1, LOC100289230, NR1D2, KIF16B, SELENOO, FLAD1, TEFM, SEC24C, PTPRA, SHLD1, NTHL1, LOC100507250, AC139530.1, RABGGTA, LINC02872, ZNF507, SF3B2, ZNF775, ZNF528,
MED8, LINC02901, VPS39, RPGRIP1L, EIF4ENIF1, ENSG00000264668, WDR6, EDEM1, RARS2, MCM4, CCT7, DNTTIP1, CALML4, C1RL, CCNL1, UBE2Q2P1, MRPL21, TMEM70, ICA1, LARP1B, H3C9P, SVOP, SMCHD1, TMEM161B, ENSG00000272145,
RBSN, NAGPA, GPCPD1, BICD2, MADCAM1, BRD2, IRF2BPL, PIP4P2, ENSG00000283411, NFKBID, WASL-DT, RUNX2, HMGCL, DNAJC3, AATBC, ENSG00000227398, CDK12, PORCN, RBM18, DBNL, LOC124904154, TBK1, ENSG00000179101, ENSG00000272969, FBXO36,
RNF139-DT, ENSG00000229582, MIDN, KIFAP3, TMEM106C, ENSG00000124593, CRYZ, RNU1-67P, AC008735.2, HIPK3, ANPEP, SYF2, CEP120, TRMT5, LIMS1, HGS, ISLR2, BBOF1, PHF12, SLC39A1, ARL5B, AC034102.6, ZKSCAN1, TBCC, SON,
CCDC88A, SYNRG, ENSG00000261459, AC007952.4, MTX2, POLR1B, CTTNBP2NL, ZNF24, FAM120A, GOLGB1, RAD1, RP9P, VPS33A, DFFA, AC019254.1, SLC25A13, LOC101929270, CENPP, SLC35A5, MIR762HG, PNPT1, PIGX, PPP1R12A-AS1, ELF1, GLRX5,
ENSG00000283528, ENSG00000257135, PTGES3L, IREB2, BHLHE40, SEPTIN5, NCEH1, THEM4, CEP170, PPP2CB, C18orf54, LRP12, SSU72-AS1, RCC1L, IL1R1, NFS1, SMIM30, GSKIP, TRAM2-AS1, AHSA1, TMEM108, MRPL55, GMPS, RNU5E-6P, KCNIP2
